pcna-p21 complex
Homo sapiens, Harmonizome dataset COMPARTMENTS Text-mining Protein Localization Evidence Scores

A protein complex that contains the cyclin-dependent protein kinase inhibitor p21WAF1/CIP1 bound to PCNA; formation of the complex inhibits DNA replication. (Gene Ontology, GO_0070557)

Set type: cellular component
Association: protein-cellular component associations from automated text-mining of biomedical literature
Measurement: association by text-mining

Genes (12):
PHLPP1, PCNA, ERCC5, CDKN1A, FKBP5, FKBP4, P2RX7, CREBBP, PLEK, PTPA, PTEN, CCND1
